Disease: brain abnormalities-severe developmental delay-facial dysmorphism-intellectual disability syndrome due to MEF2C mutation
Species: Homo sapiens
Database: GenCC gene-disease validity submissions
Identifier: MONDO:0975751

Genes (1):
- MEF2C (myocyte enhancer factor 2C): supportive (autosomal dominant, Orphanet) PMID:23389741
